TASOR (Homo sapiens): relations recorded in MSigDB transcription factor motif sets

TASOR has its expression controlled by CEBPG; LEF1; NR3C1.